Organism: Homo sapiens
Source: ChEA3 tissue library, upper GI
Content: genes co-expressed with the factor in samples of this tissue

Co-expressed genes (300):
RNF8, SLC38A8, DEPP1, PPP1R1A, SIGLEC15, C1orf105, TMIGD1, RP11-603J24.7, UCN3, CNTN6, HELT, RP11-366M4.15, BP-2168N6.3, HINT1P1, ACSL1, TSEN15P1, SLC35F3, TTR, CLUHP4, RP11-170N16.1, BTG2, CLCNKA, TIMM8AP1, RPL21P66, RPS20P5,
JTBP1, ARHGEF39, RPL12P25, RPL23AP89, RP11-69M1.4, CCL19, RP11-211A18.1, SLC25A39P1, SEZ6L, CTA-242H14.1, NXT1P1, AC006548.19, NDUFB4P1, DDO, MYL12BP2, RPL9P31, CTD-3066C23.1, AC019129.1, NKX2-2, GCM2, RPA4, AC011530.4, BHMT, C14orf93, NPAS4,
RP11-567O18.1, RFX6, C12orf42, INSM1, EEF1A1P36, IGFBPL1, GPR160, RP11-1042B17.2, SDHAF2, HNRNPA1P72, PIP5K1P1, YWHAZP6, RP11-417L14.1, OR5BE1P, SUMO2P16, RP11-509M23.1, CXorf65, RP1-206D15.5, RP11-302I18.1, RPS7P13, KLHDC8A, TEX22, RP4-566D2.1, RPL34P33, KRTAP5-4,
SPRTN, SLC22A10, ENSAP2, LINGO2, EGF, ASAH1, FNBP1L, CTD-2267D19.4, RP11-44N17.2, HAND2, ARL2, RP11-457M11.6, NCAPGP1, RP11-165N19.2, HNRNPA1P76, FOXA2, PISD, NEUROD1, AC156455.2, RP11-781E19.1, ZMIZ1, IP6K2, ZIK1, VWA5B2, TTLL10,
HEY1, RP11-543P15.1, MAMSTR, CCR10, C12orf75, MAP10, SEC11C, RP11-1074O12.1, MC2R, RPL32P26, SCG3, BTBD17, NBPF17P, ABCC11, SOX10, RAD9A, RP13-140E4.1, PAMR1, OLFML1, NUP210L, RP11-477G18.1, TBX3, CECR2, BKGD, RPL23AP43,
HEPACAM2, RP11-74E24.2, ATP11A, DAB1, C18orf32, VNN2, RP11-1070A24.1, RP11-156G14.6, MRM1, SLC14A2, MORF4L1P1, ASB8, S100B, ZNF833P, IRX5, POSTN, MBD4, RP11-111F16.2, DAQB-143M3.10, RP4-635E18.9, AC105402.3, YY2, DNLZ, TMEM196, ZCCHC8,
SLIRP-OT1, SYT7, NDUFAB1, GPATCH2, ZNF844, GPR17, PPP4R4, CFAP97, MSI1, GOSR2, AC007560.1, CATSPER2, S1PR3, RP11-310N16.1, LDHAL6A, PUS10, ATP5MJ, HINT1, PPIL2, GHRL, RP11-481K16.2, ADAMTS5, FMO1, ALDH5A1, FBXO2,
RPL7AP73, RP11-19N8.2, SERF1A, CHGA, GCNT1, MAP1B, ATG10, TMEM81, CROT, ALCAM, GTF2H2C_2, RP11-432F4.2, AC009245.3, RPL21P38, RP11-446E24.4, REPS1, ADAMTS3, OSR1, CPE, PCLO, OR6C4, RP11-93H12.3, VWDE, CTD-2315A10.2, COMMD4,
AC245015.1, PRKCG, PDE8B, RPL22P19, ITFG2, SLC30A10, TBC1D27P, PCSK1N, CORO1B, CEP57L1P1, COX4I1, ARL6IP5, CD200R1L, GAS7, AC108039.1, RP11-451O13.1, DLL3, ZNF181, DNAJA4, RPS3AP5, RP11-349N19.2, GABRB2, CTC-448F2.3, HSPA6, RP13-75G22.1,
TAL2, CHST8, POLR2E, AK3, UTP23, RP11-678D18.1, BCAN, PTX3, RP1-22N22.1, ISL1, RP11-440K22.1, CNTNAP2, CNGB1, ATP6V1G1, F2R, FAM204A, RPS4XP2, MINAR1, HS6ST3, ZNF667, HDDC2, RP11-1264N5.1, SCGN, ATAD5, RP4-620F22.3,
COX6A1, RPL21P109, RP11-129B9.1, PLEKHB1, FRG1KP, PANX1, TCEAL2, JMJD7, TIMM13, CASP2, MFSD8, SERF1B, DYRK1B, PCDH10, NKX3-2, LGI4, RP11-296O14.1, TMEM253, RP11-40H20.5, GOLGA6L4, NCF1B, RP11-963H4.2, ZNF658, OCIAD2, NOS1,
ABCC8, MTSS1, TUSC3, RP11-462D18.2, APBA1, GAPDHP39, USP11, NOL4L, MAPRE3, TMEM74, ZNF114, ADCY1, DNAJC6, CNTNAP5, SSTR3, ALKBH7, HOATZ, EGR4, MPP2, NPHP4, RP3-422G23.4, TEKT5, DPH6, KRT8P30, XKR5

Transcription factor: CXXC5 (CXXC finger protein 5)
